Compound: NSC-180246
Species: Homo sapiens
Database: Probes & Drugs

Targets (11):
- APEX1 (apurinic/apyrimidinic endodeoxyribonuclease 1): biochemical pActivity 5.35
- CACNA1B (calcium voltage-gated channel subunit alpha1 B): biochemical pActivity 4.88
- APBA1 (amyloid beta precursor protein binding family A member 1): biochemical pActivity 4.88
- MEN1 (menin 1): biochemical pActivity 4.6
- L3MBTL1 (L3MBTL histone methyl-lysine binding protein 1): biochemical pActivity 5.4
- FTL (ferritin light chain): biochemical pActivity 4.75
- KMT2A (lysine methyltransferase 2A): biochemical pActivity 4.6
- MCL1 (MCL1 apoptosis regulator, BCL2 family member): biochemical pActivity 5.4
- POLB (DNA polymerase beta): biochemical pActivity 5.9
- RECQL (RecQ like helicase): biochemical pActivity 4.6
- CTDSP1 (CTD small phosphatase 1): biochemical pActivity 5.32
